Epithelial cell, Submandibular gland
Mus musculus, CellMarker 2.0

Cell Ontology: CL:0000066
Papers: Transient Activation of the Hedgehog-Gli Pathway Rescues Radiotherapy-Induced Dry Mouth via Recovering Salivary Gland Resident Macrophages. Cancer research 2020 (PMID 32998998)
Tissue: Submandibular gland
Condition: normal

Marker genes (1):
- Keratin-5: experiment (PMID 32998998)
